Organism: Homo sapiens
Source: miEAA, GO Annotations indirect mature

microRNAs (176):
hsa-let-7a-5p hsa-let-7c-5p hsa-miR-1-3p hsa-miR-100-5p hsa-miR-103a-3p hsa-miR-1184 hsa-miR-1205 hsa-miR-122-5p hsa-miR-1245a hsa-miR-1273h-3p hsa-miR-1289 hsa-miR-1305 hsa-miR-133a-3p hsa-miR-1343-5p hsa-miR-143-5p hsa-miR-146a-3p hsa-miR-1470 hsa-miR-16-5p hsa-miR-17-3p hsa-miR-17-5p hsa-miR-1825 hsa-miR-185-3p hsa-miR-185-5p hsa-miR-186-3p hsa-miR-190a-3p
hsa-miR-1910-5p hsa-miR-196b-5p hsa-miR-199a-5p hsa-miR-199b-5p hsa-miR-202-5p hsa-miR-204-5p hsa-miR-208a-3p hsa-miR-208b-3p hsa-miR-21-5p hsa-miR-211-5p hsa-miR-2110 hsa-miR-2276-5p hsa-miR-24-3p hsa-miR-25-3p hsa-miR-29a-3p hsa-miR-3135a hsa-miR-3135b hsa-miR-3147 hsa-miR-3148 hsa-miR-3150a-3p hsa-miR-3150b-3p hsa-miR-3158-5p hsa-miR-3161 hsa-miR-3166 hsa-miR-3175
hsa-miR-3180-5p hsa-miR-3194-3p hsa-miR-3198 hsa-miR-329-3p hsa-miR-330-3p hsa-miR-335-5p hsa-miR-34a-5p hsa-miR-3606-3p hsa-miR-362-3p hsa-miR-3622a-5p hsa-miR-3652 hsa-miR-3924 hsa-miR-3938 hsa-miR-3941 hsa-miR-3978 hsa-miR-410-3p hsa-miR-4270 hsa-miR-4282 hsa-miR-4283 hsa-miR-4284 hsa-miR-4294 hsa-miR-4300 hsa-miR-4309 hsa-miR-4423-3p hsa-miR-4425
hsa-miR-4430 hsa-miR-4441 hsa-miR-4446-5p hsa-miR-4469 hsa-miR-4487 hsa-miR-4489 hsa-miR-4492 hsa-miR-4498 hsa-miR-449b-3p hsa-miR-4505 hsa-miR-450a-2-3p hsa-miR-4534 hsa-miR-455-3p hsa-miR-4642 hsa-miR-4667-3p hsa-miR-4668-3p hsa-miR-4683 hsa-miR-4699-3p hsa-miR-4720-5p hsa-miR-4731-3p hsa-miR-4731-5p hsa-miR-4751 hsa-miR-4755-5p hsa-miR-4766-5p hsa-miR-4771
hsa-miR-4775 hsa-miR-4780 hsa-miR-4784 hsa-miR-4789-3p hsa-miR-4799-3p hsa-miR-4801 hsa-miR-484 hsa-miR-488-5p hsa-miR-494-3p hsa-miR-5001-5p hsa-miR-5006-3p hsa-miR-500a-5p hsa-miR-500b-3p hsa-miR-501-5p hsa-miR-5011-5p hsa-miR-504-3p hsa-miR-507 hsa-miR-512-3p hsa-miR-513a-3p hsa-miR-513c-3p hsa-miR-5193 hsa-miR-520a-5p hsa-miR-525-5p hsa-miR-557 hsa-miR-5582-5p
hsa-miR-5588-5p hsa-miR-5591-5p hsa-miR-5691 hsa-miR-5693 hsa-miR-5698 hsa-miR-5787 hsa-miR-590-3p hsa-miR-599 hsa-miR-603 hsa-miR-6124 hsa-miR-623 hsa-miR-640 hsa-miR-642a-5p hsa-miR-6499-3p hsa-miR-6513-3p hsa-miR-6514-5p hsa-miR-6726-5p hsa-miR-6730-3p hsa-miR-6747-3p hsa-miR-6749-3p hsa-miR-6754-5p hsa-miR-6763-5p hsa-miR-6773-3p hsa-miR-6778-5p hsa-miR-6780b-3p
hsa-miR-6791-3p hsa-miR-6791-5p hsa-miR-6805-3p hsa-miR-6810-5p hsa-miR-6814-5p hsa-miR-6822-3p hsa-miR-6825-5p hsa-miR-6829-3p hsa-miR-6835-3p hsa-miR-6845-3p hsa-miR-6847-5p hsa-miR-6857-5p hsa-miR-6879-3p hsa-miR-6888-5p hsa-miR-6892-3p hsa-miR-7-5p hsa-miR-7106-5p hsa-miR-760 hsa-miR-762 hsa-miR-8057 hsa-miR-8079 hsa-miR-8082 hsa-miR-8485 hsa-miR-920 hsa-miR-939-5p
hsa-miR-99a-5p

microRNA set: calcium ion transport into cytosol (GO:0060402)
